Organism: Homo sapiens
Source: Enrichr library Rummagene transcription factors
Set type: gene sets mined from supplementary tables of open-access papers
Resource: https://rummagene.com/

Genes (74):
- ACTG1 (actin gamma 1)
- BCL11A (BCL11 transcription factor A)
- BLOC1S6 (biogenesis of lysosomal organelles complex 1 subunit 6)
- CAPZA1 (capping actin protein of muscle Z-line subunit alpha 1)
- CD244 (CD244 molecule)
- CD36 (CD36 molecule (CD36 blood group))
- CD38 (CD38 molecule)
- CD53 (CD53 molecule)
- CD74 (CD74 molecule)
- CD82 (CD82 molecule)
- CDK20 (cyclin dependent kinase 20)
- COQ10B (coenzyme Q10B)
- CTSS (cathepsin S)
- DARS2 (aspartyl-tRNA synthetase 2, mitochondrial)
- DHRS9 (dehydrogenase/reductase 9)
- DHX58 (DExH-box helicase 58)
- GPNMB (glycoprotein nmb)
- GPR18 (G protein-coupled receptor 18)
- IFI35 (interferon induced protein 35)
- IFIT1 (interferon induced protein with tetratricopeptide repeats 1)
- IFIT1B (interferon induced protein with tetratricopeptide repeats 1B)
- IRF9 (interferon regulatory factor 9)
- ISG20 (interferon stimulated exonuclease gene 20)
- ITPR3 (inositol 1,4,5-trisphosphate receptor type 3)
- KCNMB1 (potassium calcium-activated channel subfamily M regulatory beta subunit 1)
- KCTD17 (potassium channel tetramerization domain containing 17)
- LY86 (lymphocyte antigen 86)
- LYN (LYN proto-oncogene, Src family tyrosine kinase)
- MAD1L1 (mitotic arrest deficient 1 like 1)
- MARCHF3 (membrane associated ring-CH-type finger 3)
- MEF2D (myocyte enhancer factor 2D)
- MICAL1 (microtubule associated monooxygenase, calponin and LIM domain containing 1)
- MOB3A (MOB kinase activator 3A)
- MOV10 (Mov10 RNA helicase)
- MS4A7 (membrane spanning 4-domains A7)
- MX1 (MX dynamin like GTPase 1)
- MX2 (MX dynamin like GTPase 2)
- NCF4 (neutrophil cytosolic factor 4)
- NCOA7 (nuclear receptor coactivator 7)
- NUDCD2 (NudC domain containing 2)
- OAS1 (2'-5'-oligoadenylate synthetase 1)
- OAS2 (2'-5'-oligoadenylate synthetase 2)
- OAS3 (2'-5'-oligoadenylate synthetase 3)
- PARP9 (poly(ADP-ribose) polymerase family member 9)
- PDE7A (phosphodiesterase 7A)
- PGM3 (phosphoglucomutase 3)
- PIPOX (pipecolic acid and sarcosine oxidase)
- PKIB (cAMP-dependent protein kinase inhibitor beta)
- PLD1 (phospholipase D1)
- PPM1M (protein phosphatase, Mg2+/Mn2+ dependent 1M)
- PTGER4 (prostaglandin E receptor 4)
- RECK (reversion inducing cysteine rich protein with kazal motifs)
- RIGI (RNA sensor RIG-I)
- RTP4 (receptor transporter protein 4)
- RUNX2 (RUNX family transcription factor 2)
- S100A10 (S100 calcium binding protein A10)
- SASH1 (SAM and SH3 domain containing 1)
- SDC2 (syndecan 2)
- SLC15A3 (solute carrier family 15 member 3)
- SLC2A6 (solute carrier family 2 member 6)
- SP110 (SP110 nuclear body protein)
- SPAST (spastin)
- STAT1 (signal transducer and activator of transcription 1)
- STAT2 (signal transducer and activator of transcription 2)
- TFAM (transcription factor A, mitochondrial)
- TLR4 (toll like receptor 4)
- TMEM116 (transmembrane protein 116)
- TMEM123 (transmembrane protein 123)
- TNFSF13B (TNF superfamily member 13b)
- USP18 (ubiquitin specific peptidase 18)
- USP41P (ubiquitin specific peptidase 41, pseudogene)
- VPS25 (vacuolar protein sorting 25 homolog)
- XAF1 (XIAP associated factor 1)
- ZFP36 (ZFP36 zinc finger CCCH-type)

Gene list: PMC3121741-pgen.1002097.s010.xls-Table S8-Table S8 Intersection Between IRF8 Target Lists From Ref 31 And Those From The Present Study IRF8
Study: PMC3121741
